Lung-capillary aerocyte
Homo sapiens, Harmonizome dataset Tabula Sapiens Gene-Cell Associations

capillary aerocyte from lung associated with CL_4028003 (Tabula Sapiens)

Set type: cell type
Association: gene-cell type associations by differential expression of gene across cell types
Measurement: gene expression by RNA-seq

Genes (100):
S100A3, ADRB1, SLC6A4, SOSTDC1, LTK, VIPR1, B3GALNT1, HTR3C, CA4, CLDN5, IL33R, HYAL2, TMEM100, TMEM204, EDNRB, PRKCE, HECW2, SLCO4A1, FOXF1, EPAS1, CD109, PODXL, HPGD, EMCN, CD274,
DOCK9, DISP1, FRY, FCN3, EDA, GALNT18, ARHGEF10, ADGRL2, CASKIN2, EGFL7, FUT1, PON2, SH2D3C, SLCO2A1, RGCC, ACVRL1, IFI27, SEMA6A, ZNF765, GBP4, PECAM1, SHROOM4, STXBP6, PCDH12, ACE,
ICAM2, MIER2, CLIC5, CDH5, SOST, GNG11, IFNGR1, TSPAN12, SMAD6, SGK1, HLA-E, NHERF2, TOX2, S1PR1, PDE1C, TAL1, STARD8, SEC14L1, CHST2, KANK3, HOXB5, EFNB1, ESAM, ITGA1, LRRC32,
ROBO4, NMUR1, THSD1, SYN3, NDRG4, NEDD9, ID1, SH3BP5, CAV1, RAMP2, PCDH17, PITPNM2, PPFIBP1, ARHGAP29, EXOC3L1, STOM, GJC2, HSD17B11, APLN, BMPR2, CCDC68, GIMAP6, SYNE1, RASIP1, PDGFB
